Organism: Arabidopsis thaliana
Source: Gene Ontology annotations
Aspect: biological process
Evidence codes: IDA direct assay

Genes annotated directly (1):
- USP (UDP-sugar pyrophosphorylase): acts upstream of or within, IDA PMID:16757173

GO term: UDP-D-galactose metabolic process
The chemical reactions and pathways involving UDP-D-galactose, a substance composed of D-galactose in glycosidic linkage with guanosine diphosphate.
Identifier: GO:0052573
Synonyms: UDP-D-galactopyranose metabolic process; UDP-D-galactopyranose metabolism; UDP-D-galactose metabolism; UDP-galactose metabolic process; UDP-galactose metabolism; uridine diphosphate galactose metabolic process
Parent terms: is a nucleotide-sugar metabolic process
